Disease: monilethrix 3
Species: Xenopus tropicalis
Database: Alliance of Genome Resources disease annotations
Description: A hair disease that is characterized by periodic narrowing ('beading') along the hair shaft visible on microscopy and that has material basis in heterozygous mutation in the KRT83 gene on chromosome 12q13.
Identifier: DOID:0061153
Synonyms: MNLIX3
Parent terms: is a monilethrix
Evidence codes: IEA electronic annotation

Associated genes (1):
- krt59 (keratin 59): implicated via orthology, IEA based on KRT83 (Hsa)
